Synovial Cyst
Homo sapiens, DisGeNET, all sources

UMLS: C0085648
Class: Disease or Syndrome

Score below 0.1, mostly text-mined (87):
OPN4, TRPV1, POU4F1, TNF, BDNF, CALCA, NGF, MAPK1, THY1, MCF2L2, ABCA1, PARP1, ANXA1, ARHGAP4, HCN2, TSPO, CALB2, CASP3, RUNX2, CBS, CDK5, CEBPB, CGA, CGB3, COL11A2,
CRYBB2, DBN1, RCAN1, EPHB2, ESR1, GABPA, GDNF, GJA1, GRIN2A, GRIN2B, GRM5, HSF1, HSPA1A, HSPA1B, HSPA4, HTC2, IDE, KCNQ2, MMP9, MPZ, MYD88, MYOC, NFE2L2, NPR2, NTF3,
OPRM1, PLXNA2, PMP22, PRKCA, MAPK3, PRNP, SFRP2, SLC6A1, SLC6A11, SLC6A13, SMARCA4, SNCG, SYP, TAC1, TH, TLR4, PHOX2B, MSC, OPTN, GPHN, NES, CIC, TRAM1, TLX3, SLC25A37,
KCNK10, KCNK13, SLC17A6, TET1, CGB5, CGB8, OPN5, GNAT3, HCN1, MIR145, MIR155, LOC102724560
